L-arginine catabolic process
Xenopus tropicalis, Gene Ontology annotations

The chemical reactions and pathways resulting in the breakdown of L-arginine.

Identifier: GO:0006527
Synonyms: arginine breakdown; arginine catabolism; arginine degradation
Parent terms: is a arginine metabolic process; is a amino acid catabolic process; is a proteinogenic amino acid catabolic process
Aspect: biological process
Evidence codes: IBA biological aspect of ancestor

Genes annotated directly (1):
- oat (ornithine aminotransferase): involved in, IBA
